sarcoidosis
Caenorhabditis elegans, Alliance of Genome Resources disease annotations

A hypersensitivity reaction type IV disease characterized by the growth of collections of inflammatory cells (granulomas) in multiple organs.

Identifier: DOID:11335
Synonyms: Besnier Boeck disease; Besnier Boeck Schaumann Syndrome; Boeck's Disease; Boeck's Sarcoid; Boeck Disease; Boeck Sarcoid
Parent terms: is a lymphoproliferative syndrome; is a hypersensitivity reaction type IV disease
Child terms with annotated genes: pulmonary sarcoidosis (15)
Evidence codes: IEA electronic annotation

Associated genes (7):
- acn-1 (Inactive angiotensin-converting enzyme-related protein): implicated via orthology, IEA based on ACE (Hsa)
- C32B5.7 (Peptidase C1A papain C-terminal domain-containing protein): marker via orthology, IEA based on CTSS (Hsa)
- cht-1 (putative endochitinase): marker via orthology, IEA based on CHIT1 (Hsa)
- cki-2 (Cyclin-dependent kinase inhibitor domain-containing protein): marker via orthology, IEA based on CDKN1A (Hsa)
- smf-1 (NRAMP-like transporter smf-1): implicated via orthology, IEA based on SLC11A1 (Hsa)
- smf-2 (NRAMP-like transporter smf-2): implicated via orthology, IEA based on SLC11A1 (Hsa)
- smf-3 (NRAMP-like transporter smf-3): implicated via orthology, IEA based on SLC11A1 (Hsa)

Further genes annotated to more specific terms (14):
- chil-8 (GH18 domain-containing protein)
- chil-23 (GH18 domain-containing protein)
- adah-1 (adenosine deaminase)
- cnp-2 (Calcineurin-interacting protein 2)
- chil-15 (GH18 domain-containing protein)
- chil-24 (GH18 domain-containing protein)
- chil-13 (GH18 domain-containing protein)
- chil-18 (GH18 domain-containing protein)
- chil-2 (GH18 domain-containing protein)
- egrh-2 (C2H2-type domain-containing protein)
- chil-17 (GH18 domain-containing protein)
- egrh-1 (Early growth response factor homolog 1)
- Y46B2A.3 (Fibrinogen C-terminal domain-containing protein)
- chil-11 (GH18 domain-containing protein)
